Phenotype: coiling frequency variant
Species: Caenorhabditis elegans
Database: WormBase phenotype annotations
Description: Animals exhibit variations in the amount of time spent with its body posture in a coil or the frequency with which they form coils compared to control animals.
Identifier: WBPhenotype:0002298
Parent terms: is a coiling variant
Child terms with annotated genes: coiling frequency decreased (79); coiling frequency increased (119)

Genes whose perturbation gives this phenotype (35):
- 21ur-14233 (ncRNA): (allele) WBPaper00043908
- acr-7 (Acetylcholine receptor subunit alpha-type acr-7): (allele) WBPaper00043908
- C02D4.9 (ncRNA): (allele) WBPaper00043908
- cat-2 (Biopterin-dependent aromatic amino acid hydroxylase family profile domain-containing protein;Tyrosine 3-monooxygenase): (allele) WBPaper00043908
- dop-3 (Dopamine receptor 3): (allele) WBPaper00043908
- eat-16 (RGS domain-containing protein;Regulator of G-protein signaling 7): (allele) WBPaper00043908
- egl-10 (Regulator of G-protein signaling egl-10): (allele) WBPaper00043908
- egl-19 (Voltage-dependent L-type calcium channel subunit alpha): (allele) WBPaper00043908
- egl-23 (Potassium channel domain-containing protein): (allele) WBPaper00043908
- egl-28: (allele) WBPaper00043908
- egl-30 (Guanine nucleotide-binding protein subunit alpha): (allele) WBPaper00043908
- egl-31: (allele) WBPaper00043908
- egl-46 (Transcription factor egl-46): (allele) WBPaper00043908
- egl-47 (putative G-protein coupled receptor egl-47): (allele) WBPaper00043908
- egl-49: (allele) WBPaper00043908
- flp-20 (FMRF-Like Peptide): (allele) WBPaper00043908
- flp-28 (FMRF-Like Peptide): (allele) WBPaper00043908
- npr-1 (Neuropeptide receptor npr-1): (allele) WBPaper00043908
- npr-12 (G-protein coupled receptors family 1 profile domain-containing protein): (allele) WBPaper00043908
- npr-3 (Neuropeptide receptor 3): (allele) WBPaper00043908
- ocrl-1 (Rho-GAP domain-containing protein): (allele) WBPaper00043908
- scc-2 (Nipped-B-like protein scc-2): (allele) WBPaper00043908
- ser-2 (G-protein coupled receptors family 1 profile domain-containing protein;Tyramine receptor Ser-2): (allele) WBPaper00043908
- sma-2 (Dwarfin sma-2;MH2 domain-containing protein): (allele) WBPaper00043908
- sma-3 (Dwarfin sma-3): (allele) WBPaper00043908
- tbh-1 (Tyramine beta-hydroxylase): (allele) WBPaper00043908
- unc-116 (Kinesin heavy chain): (allele) WBPaper00043908
- unc-127: (allele) WBPaper00043908
- unc-40 (Netrin receptor unc-40): (allele) WBPaper00043908
- unc-42 (Homeobox protein unc-42): (allele) WBPaper00043908
- unc-7 (Innexin;Innexin unc-7): (allele) WBPaper00043908
- unc-79 (Uncoordinated protein 79): (allele) WBPaper00043908
- unc-8 (Degenerin unc-8): (allele) WBPaper00043908
- unc-86 (Transcription factor unc-86): (allele) WBPaper00043908
- W07E11.1 (glutamate synthase (NADH)): (allele) WBPaper00043908

Further genes annotated to more specific terms (194):
21ur-11728 21ur-13027 21ur-14100 21ur-2262 21ur-4260 21ur-4646 21ur-5158 21ur-7268 21ur-8078 acc-4 acd-2 acd-5 acr-14 acr-18 acr-19 acr-2 acr-21 acr-3 acr-6 acr-9 asic-2 asp-9 bas-1 basl-1 C01G10.20
C15C8.6 C15C8.8 C25D7.19 C27H5.10 C27H5.9 C29E6.8 daf-3 daf-5 daf-7 dat-1 del-4 del-7 del-9 delm-1 dnc-1 dop-2 dop-4 dpy-20 egas-2 egg-5 egl-1 egl-11 egl-12 egl-14 egl-15
egl-17 egl-18 egl-2 egl-20 egl-21 egl-24 egl-27 egl-32 egl-36 egl-37 egl-4 egl-40 egl-44 egl-5 egl-50 egl-6 egl-7 egl-8 egl-9 ets-10 F53F10.9 F54E4.4 F55A8.7 flp-1 flp-10
flp-12 flp-17 flp-18 flr-1 gar-2 gly-2 goa-1 gpa-11 gpa-13 gpa-14 gpa-15 gpa-16 gpa-2 gpa-3 gpa-4 gpa-5 gpa-6 gpa-8 hcf-1 ins-2 ins-22 ins-25 ins-28 ins-3 ins-4
jnk-1 K11G12.9 lev-1 lev-8 lig-4 lin-39 lon-2 M01A10.7 mec-10 mir-124 mod-1 mod-5 nca-2 nlp-1 nlp-17 nlp-18 nlp-20 nlp-3 nlp-8 npr-10 npr-11 npr-13 npr-2 npr-20 npr-9
ocr-4 odr-3 pdl-1 rab-3 sem-4 ser-1 ser-4 ser-5 snf-1 snf-10 snf-2 snf-4 snf-5 snf-6 snf-7 snf-8 sng-1 sup-9 syg-2 T10A3.2 T10A3.5 T14B1.1 T19A6.1 tom-1 tph-1
trp-4 trpa-1 trpl-2 tyra-3 unc-1 unc-10 unc-101 unc-103 unc-104 unc-105 unc-108 unc-115 unc-118 unc-122 unc-14 unc-16 unc-18 unc-2 unc-26 unc-3 unc-30 unc-31 unc-32 unc-34 unc-37
unc-38 unc-4 unc-44 unc-55 unc-60 unc-63 unc-68 unc-69 unc-75 unc-76 unc-77 unc-80 unc-89 unc-9 unc-98 vab-7 ZK1010.t1 ZK1290.18 zyg-9
